Gene set: regulation of vascular endothelial growth factor signaling pathway (GO:1900746)
Species: Danio rerio
Database: FishEnrichr library GO Biological Process GeneRIF Predicted zscore
Set type: genes predicted for the term from their co-expression with genes already linked to it

Genes (97):
- kdrl (kinase insert domain receptor like)
- crispld2 (cysteine rich secretory protein LCCL domain containing 2)
- crip2 (cysteine rich protein 2)
- trpv4 (transient receptor potential cation channel, subfamily V, member 4)
- tcf21 (transcription factor 21)
- tmem88a (transmembrane protein 88 a)
- serpine1 (serpin peptidase inhibitor, clade E (nexin, plasminogen activator inhibitor type 1), member 1)
- robo4 (roundabout, axon guidance receptor, homolog 4 (Drosophila))
- amotl2a (angiomotin like 2a)
- tie1 (tyrosine kinase with immunoglobulin-like and EGF-like domains 1)
- prdm5 (PR domain containing 5)
- tnfrsf1a (tumor necrosis factor receptor superfamily, member 1a)
- notch1b (notch receptor 1b)
- krt8 (keratin 8)
- hey2 (hes related family bHLH transcription factor with YRPW motif 2)
- sox18 (SRY-box transcription factor 18)
- tgfb3 (transforming growth factor, beta 3)
- wt1b (WT1 transcription factor b)
- igf2b (insulin like growth factor 2b)
- hspg2 (heparan sulfate proteoglycan 2)
- myo1cb (myosin Ic, paralog b)
- kdm6ba (lysine demethylase 6Ba)
- rap1b (RAP1B, member of RAS oncogene family)
- acvrl1 (activin A receptor like type 1)
- heg1 (heart development protein with EGF like domains 1)
- kank3 (KN motif and ankyrin repeat domains 3)
- sox7 (SRY-box transcription factor 7)
- sdc4 (syndecan 4)
- gadd45ab (growth arrest and DNA damage inducible alpha b)
- ahr2 (aryl hydrocarbon receptor 2)
- il6st (interleukin 6 cytokine family signal transduce)
- loxl3b (lysyl oxidase like 3b)
- msna (moesin a)
- abrab (actin binding Rho activating protein b)
- egr1 (early growth response 1)
- trib3 (tribbles pseudokinase 3)
- mcamb (melanoma cell adhesion molecule b)
- dll4 (delta like canonical Notch ligand 4)
- tll1 (tolloid-like 1)
- cdh5 (cadherin 5)
- jdp2b (Jun dimerization protein 2b)
- dusp6 (dual specificity phosphatase 6)
- spry4 (sprouty homolog 4 (Drosophila))
- bcl2l10 (BCL2 like 10)
- lrp5 (low density lipoprotein receptor-related protein 5)
- gadd45ba (growth arrest and DNA damage inducible beta a)
- smad3a (SMAD family member 3a)
- ltbp3 (latent transforming growth factor beta binding protein 3)
- frem1b (Fras1 related extracellular matrix 1b)
- egfra (epidermal growth factor receptor a (erythroblastic leukemia viral (v-erb-b) oncogene homolog, avian))
- erg (ETS transcription factor ERG)
- angptl1a (angiopoietin like 1a)
- csrp1a (cysteine and glycine rich protein 1a)
- adgra2 (adhesion G protein-coupled receptor A2)
- ptges (prostaglandin E synthase)
- mical2a (microtubule associated monooxygenase, calponin and LIM domain containing 2a)
- pdgfrb (platelet-derived growth factor receptor, beta polypeptide)
- ddit3 (DNA damage inducible transcript 3)
- cxcl18b (chemokine (C-X-C motif) ligand 18b)
- kdr (kinase insert domain receptor (a type III receptor tyrosine kinase))
- rhoua (ras homolog family member Ua)
- dysf (dysferlin, limb girdle muscular dystrophy 2B (autosomal recessive))
- foxc1b (forkhead box C1b)
- piezo1 (piezo type mechanosensitive ion channel component 1 (Er blood group))
- klf2b (KLF transcription factor 2b)
- itga5 (integrin subunit alpha 5)
- bmp10 (bone morphogenetic protein 10)
- stab2 (stabilin 2)
- ntn1a (netrin 1a)
- tgfb1a (transforming growth factor, beta 1a)
- vegfaa (vascular endothelial growth factor Aa)
- gas6 (growth arrest specific 6)
- cldn5a (claudin 5a)
- klf6a (KLF transcription factor 6a)
- aqp8a.1 (aquaporin 8a, tandem duplicate 1)
- smad7 (SMAD family member 7)
- epas1b (endothelial PAS domain protein 1b)
- plod1a (procollagen-lysine, 2-oxoglutarate 5-dioxygenase 1a)
- flt4 (fms related receptor tyrosine kinase 4)
- efnb2b (ephrin B2b)
- flt1 (fms related receptor tyrosine kinase 1)
- socs3a (suppressor of cytokine signaling 3a)
- jun (Jun proto-oncogene, AP-1 transcription factor subunit)
- esama (endothelial cell adhesion molecule a)
- dpt (dermatopontin)
- etsrp (ETS1-related protein)
- ednraa (endothelin receptor type Aa)
- fosab (Fos proto-oncogene, AP-1 transcription factor subunit b)
- fosl2 (FOS like 2, AP-1 transcription factor subunit)
- hes1 (hes family bHLH transcription factor 1)
- ackr3b (atypical chemokine receptor 3b)
- foxc1a (forkhead box C1a)
- egfl7 (EGF like domain multiple 7)
- il4r.1 (interleukin 4 receptor, tandem duplicate 1)
- aqp1a.1 (aquaporin 1 (Colton blood group) a, tandem duplicate 1)
- eng (endoglin)
- ccdc80 (coiled-coil domain containing 80)
